glycogen metabolic process
Macaca mulatta, Gene Ontology annotations

The chemical reactions and pathways involving glycogen, a polydisperse, highly branched glucan composed of chains of D-glucose residues in alpha-(1->4) glycosidic linkage, joined together by alpha-(1->6) glycosidic linkages.

Identifier: GO:0005977
Synonyms: glycogen metabolism
Parent terms: is a energy reserve metabolic process; is a glucan metabolic process
Child terms with annotated genes: glycogen biosynthetic process (13); glycogen catabolic process (19)
Aspect: biological process
Evidence codes: IBA biological aspect of ancestor; IEA electronic annotation

Genes annotated directly (3):
- PHKG1 (phosphorylase kinase catalytic subunit gamma 1): involved in, IEA; IBA
- PHKG2 (phosphorylase kinase catalytic subunit gamma 2): involved in, IEA; IBA
- UGP2 (UDP-glucose pyrophosphorylase 2): involved in, IBA

Genes annotated directly: involved in, IEA (8):
EPM2A, GSK3B, PHKA1, PHKA2, PHKB, PPP1R3C, PRKAG2, PYGL

Further genes annotated to more specific terms (22):
ACADM, AGL, ATG12, ATG2A, ATG2B, ATG3, GAA, GABARAPL1, GBE1, GYG1, GYG2, GYS1, GYS2, NHLRC1, NR1D1, PGM2, PYGB, PYGM, RB1CC1, WDR45B, WIPI1, WIPI2
